Relations of Homo sapiens DCUN1D3 in MSigDB transcription factor motif sets, through Pathway Commons

DCUN1D3 has its expression controlled by ELK1; ETS1; ETV7; FOXO4; GABPA; GABPB1; GABPB2; GCM1; GTF3A; LEF1; NR1H3; NR3C1; PAX4; POU2F1; RXRB; SRF; STAT5A; TFCP2.